Human papillomavirus 110 E6 protein (gene: E6)
Homo sapiens, Enrichr library Virus-Host PPI P-HIPSTer 2020

Set type: human proteins that interact, or are predicted to interact, with a virus or viral protein
Resource: http://phipster.org/

Genes (13):
BAG3 GRB2 ITGA4 SFN SRC STAT1 STAT3 YWHAB YWHAE YWHAG YWHAH YWHAQ YWHAZ
